Gene set: GOBP_POSITIVE_REGULATION_OF_FIBROBLAST_MIGRATION
Species: Homo sapiens
Database: MSigDB 2026.2.Hs, GO biological process
Description: positive regulation of fibroblast migration
Exact source: GO:0010763

Members (14):
- ARHGEF7 (Rho guanine nucleotide exchange factor 7)
- ITGB3 (integrin subunit beta 3)
- TGFB1 (transforming growth factor beta 1)
- PTK2 (protein tyrosine kinase 2)
- DDR2 (discoidin domain receptor tyrosine kinase 2)
- AKAP12 (A-kinase anchoring protein 12)
- PRKCE (protein kinase C epsilon)
- BAG4 (BAG cochaperone 4)
- PAK1 (p21 (RAC1) activated kinase 1)
- MIR145 (microRNA 145)
- ACTA2 (actin alpha 2, smooth muscle)
- ITGB1 (integrin subunit beta 1)
- DMTN (dematin actin binding protein)
- THBS1 (thrombospondin 1)
